# MAPK targets/ Nuclear events mediated by MAP kinases

Organism: Homo sapiens
Source: Harmonizome dataset Reactome Pathways
Set type: pathway
Association: protein-pathway associations from curated pathways
Measurement: association by literature curation

Genes (30):
DUSP4, RPS6KA5, ATF2, PPP2CB, PPP2R1A, JUN, RPS6KA1, RPS6KA2, MAPK14, FOS, MAPK7, MAPK11, ELK1, RPS6KA3, PPP2CA, PPP2R5D, MAPK3, MEF2C, MAPK9, DUSP3, MAPK1, ATF1, MAPKAPK2, PPP2R1B, MEF2A,
CREB1, MAPK8, DUSP7, DUSP6, MAPK10

Link: http://www.reactome.org/PathwayBrowser/#/R-HSA-450282
